absent forelimb
Mus musculus, Mouse Genome Informatics, Mammalian Phenotype annotations of single-gene genotypes

absence of the projecting rostral-most paired appendages of an animal trunk, used in particular for movement and grasping; usually denotes the arm or front limb in mammalian species

Identifier: MP:0000551
Synonyms: absence of forelimb
Parent terms: is a decreased limb number; is a abnormal forelimb morphology

Genes whose perturbation gives this phenotype (3):
- Fgf10 (fibroblast growth factor 10): Fgf10<tm1Wss>/Fgf10<tm1Wss> PMID:9784490; Fgf10<tm1Ska>/Fgf10<tm1Ska> PMID:15234214
- Fgfr2 (fibroblast growth factor receptor 2): Fgfr2<tm1.1Dsn>/Fgfr2<tm1.1Dsn> PMID:10631169
- Shh (sonic hedgehog signaling molecule): Shh<tm1Chg>/Shh<tm1Chg> PMID:8837770
